# GOBP_SULFUR_COMPOUND_CATABOLIC_PROCESS

Organism: Mus musculus
Source: MSigDB 2026.2.Mm, GO biological process

sulfur compound catabolic process

Members (34):
Nudt7 Nudt8 Dpep1 Mlycd Acot7 Agxt Acot2 Cbs Pcmt1 Cndp2 Mat1a Pank4 Blmh Chac2 Dpep2 Enpp1 Oplah Fitm2 Nme1 Gamt Nudt19 Ggt7 Vnn1 Gnmt Ggt1
Acat1 Cdo1 Mmut Chac1 Ggt5 Mtrr Csad Alpi Abcd1

Exact source: GO:0044273
